Organism: Macaca mulatta
Source: Gene Ontology annotations
Aspect: biological process
Evidence codes: IEA electronic annotation

Genes annotated directly: involved in, IEA (6):
TRNP1, HEATR1, SHANK3, MELK, TRIM3, EPHB1

Further genes annotated to more specific terms (27):
- KIF14 (kinesin family member 14)
- KCNA1 (potassium voltage-gated channel subfamily A member 1)
- RORA (RAR related orphan receptor A)
- SHH (sonic hedgehog signaling molecule)
- EML1 (EMAP like 1)
- NUMB (NUMB endocytic adaptor protein)
- RACGAP1 (Rac GTPase activating protein 1)
- ADGRG1 (adhesion G protein-coupled receptor G1)
- SIX3 (SIX homeobox 3)
- WNT1 (Wnt family member 1)
- PCM1 (pericentriolar material 1)
- NUMBL (NUMB like endocytic adaptor protein)
- NFIB (nuclear factor I B)
- ARHGEF2 (Rho/Rac guanine nucleotide exchange factor 2)
- DCT (dopachrome tautomerase)
- DIXDC1 (DIX domain containing 1)
- ATF5 (activating transcription factor 5)
- AKNA (AT-hook transcription factor)
- PLXNB2 (plexin B2)
- HOOK3 (hook microtubule tethering protein 3)
- MIOS (meiosis regulator for oocyte development)
- SOX5 (SRY-box transcription factor 5)
- TEAD3 (TEA domain transcription factor 3)
- DOCK7 (dedicator of cytokinesis 7)
- WNT7A (Wnt family member 7A)
- WNT2 (Wnt family member 2)
- WNT3A (Wnt family member 3A)

GO term: neural precursor cell proliferation
The multiplication or reproduction of neural precursor cells, resulting in the expansion of a cell population. A neural precursor cell is either a nervous system stem cell or a nervous system progenitor cell.
Identifier: GO:0061351
Parent terms: is a cell population proliferation
Child terms with annotated genes: neuroblast proliferation (12); cell proliferation in hindbrain (3); cell proliferation in forebrain (12); cell proliferation in midbrain (3); oligodendrocyte progenitor proliferation (2)
